# CCND1

Organism: Homo sapiens
Source: miEAA, NPInter mature

microRNAs (132):
- hsa-miR-1-3p
- hsa-miR-103b
- hsa-miR-106a-3p
- hsa-miR-106b-3p
- hsa-miR-1253
- hsa-miR-1262
- hsa-miR-1266-5p
- hsa-miR-1269a
- hsa-miR-127-3p
- hsa-miR-1271-5p
- hsa-miR-1276
- hsa-miR-1281
- hsa-miR-1283
- hsa-miR-130a-3p
- hsa-miR-1323
- hsa-miR-142-3p
- hsa-miR-145-3p
- hsa-miR-155-3p
- hsa-miR-15a-3p
- hsa-miR-15b-3p
- hsa-miR-16-1-3p
- hsa-miR-17-3p
- hsa-miR-1909-3p
- hsa-miR-1911-3p
- hsa-miR-193b-3p
- hsa-miR-195-3p
- hsa-miR-19a-3p
- hsa-miR-19b-1-5p
- hsa-miR-202-3p
- hsa-miR-203a-3p
- hsa-miR-206
- hsa-miR-20a-3p
- hsa-miR-20b-3p
- hsa-miR-218-1-3p
- hsa-miR-219a-1-3p
- hsa-miR-221-3p
- hsa-miR-224-3p
- hsa-miR-2278
- hsa-miR-23a-3p
- hsa-miR-23b-3p
- hsa-miR-23c
- hsa-miR-26a-1-3p
- hsa-miR-26a-2-3p
- hsa-miR-302a-3p
- hsa-miR-302b-3p
- hsa-miR-302c-3p
- hsa-miR-302d-3p
- hsa-miR-302e
- hsa-miR-3065-3p
- hsa-miR-3116
- hsa-miR-3120-3p
- hsa-miR-3125
- hsa-miR-3128
- hsa-miR-3137
- hsa-miR-3148
- hsa-miR-3153
- hsa-miR-3157-5p
- hsa-miR-3163
- hsa-miR-3179
- hsa-miR-3180-3p
- hsa-miR-3185
- hsa-miR-3202
- hsa-miR-33a-3p
- hsa-miR-340-3p
- hsa-miR-34a-3p
- hsa-miR-34c-3p
- hsa-miR-369-3p
- hsa-miR-372-3p
- hsa-miR-373-3p
- hsa-miR-374a-3p
- hsa-miR-374b-3p
- hsa-miR-380-3p
- hsa-miR-410-3p
- hsa-miR-424-3p
- hsa-miR-4286
- hsa-miR-4301
- hsa-miR-4307
- hsa-miR-4311
- hsa-miR-4327
- hsa-miR-4328
- hsa-miR-4458
- hsa-miR-449a
- hsa-miR-449b-3p
- hsa-miR-4500
- hsa-miR-450a-5p
- hsa-miR-452-3p
- hsa-miR-466
- hsa-miR-490-3p
- hsa-miR-491-3p
- hsa-miR-495-3p
- hsa-miR-497-3p
- hsa-miR-503-5p
- hsa-miR-519d-3p
- hsa-miR-520a-3p
- hsa-miR-520b-3p
- hsa-miR-520c-3p
- hsa-miR-520d-3p
- hsa-miR-520e-3p
- hsa-miR-520f-3p
- hsa-miR-523-3p
- hsa-miR-524-3p
- hsa-miR-526b-3p
- hsa-miR-541-3p
- hsa-miR-545-3p
- hsa-miR-548a-3p
- hsa-miR-548d-3p
- hsa-miR-548e-3p
- hsa-miR-548f-3p
- hsa-miR-548o-3p
- hsa-miR-548x-3p
- hsa-miR-5590-3p
- hsa-miR-562
- hsa-miR-569
- hsa-miR-576-3p
- hsa-miR-589-3p
- hsa-miR-593-3p
- hsa-miR-603
- hsa-miR-606
- hsa-miR-613
- hsa-miR-625-3p
- hsa-miR-636
- hsa-miR-641
- hsa-miR-6838-5p
- hsa-miR-7-1-3p
- hsa-miR-7-2-3p
- hsa-miR-877-3p
- hsa-miR-888-3p
- hsa-miR-891b
- hsa-miR-93-3p
- hsa-miR-95-3p
- hsa-miR-96-3p
- hsa-miR-98-5p
